Organism: Homo sapiens
Source: miEAA, miRTarBase mature

microRNAs (1):
hsa-miR-335-5p

microRNA set: RGPD1
